# HP_DECREASED_CD4_MEMORY_T_CELL_PROPORTION

Organism: Homo sapiens
Source: MSigDB 2026.2.Hs, Human Phenotype Ontology

Decreased CD4+ memory T cell proportion. Decresaed proportion of CD4-positive, alpha-beta memory T cells compared to the total number of T cells in the blood. These cells have the phenotype of CD45RO-positive and CD127-positive. This cell type is also described as being CD25-negative, CD44-high, and CD122-high. [CL:0000897]

Members (5):
- KDM6A (lysine demethylase 6A)
- BCL10 (BCL10 immune signaling adaptor)
- KMT2D (lysine methyltransferase 2D)
- IL27RA (interleukin 27 receptor subunit alpha)
- AK2 (adenylate kinase 2)

Exact source: HP:0410386
